Organism: Homo sapiens
Source: Harmonizome dataset COSMIC Cell Line Gene CNV Profiles
Set type: cell line
Association: gene-cell line associations by copy number variation of gene across cell lines
Measurement: copy number variation by microarray

High copy number (17):
MSRB3 RAB3IP BEST3 MIR3913-1 CCT2 MIR3913-2 LRRC10 FRS2 SHANK2-AS3 MIR3664 FADD MIR548K PPFIA1 CTTN ANO1 SHANK2-AS1 SHANK2

Low copy number (9):
- CHEK2P2 (CHEK2 pseudogene 2)
- CSMD1 (CUB and Sushi multiple domains 1)
- GOLGA6L6 (golgin A6 family like 6 (gene/pseudogene))
- HERC2P7 (HERC2 pseudogene 7)
- GOLGA8CP (golgin A8 family member C, pseudogene)
- NBEAP1 (neurobeachin pseudogene 1)
- NF1P2 (neurofibromin 1 pseudogene 2)
- POTEB (POTE ankyrin domain family member B)
- HERC2P3 (HERC2 pseudogene 3)

Set: PCI-38
cell line derived from -666 (Catalogue of Somatic Mutations In Cancer)
